Organism: Homo sapiens
Source: miEAA, NPInter precursor

microRNAs (3):
hsa-mir-206, hsa-mir-421, hsa-mir-6807

microRNA set: MED17
